GO term: regulation of response to type II interferon
Species: Macaca mulatta
Database: Gene Ontology annotations
Description: Any process that modulates the rate, frequency or extent of a response to type II interferon (interferon-gamma). Response to interferon gamma is a change in state or activity of a cell or an organism (in terms of movement, secretion, enzyme production, gene expression, etc.) as a result of an interferon-gamma stimulus.
Identifier: GO:0060330
Synonyms: regulation of response to immune interferon; regulation of response to type II IFN
Parent terms: is a regulation of innate immune response; is a regulation of response to cytokine stimulus
Regulates: regulates response to type II interferon
Child terms with annotated genes: negative regulation of response to type II interferon (4); positive regulation of response to type II interferon (2); regulation of type II interferon-mediated signaling pathway (8)
Aspect: biological process
Evidence codes: IEA electronic annotation

Genes annotated directly (1):
- PARP9 (poly(ADP-ribose) polymerase family member 9): involved in, IEA

Further genes annotated to more specific terms (7):
A0A5F7ZUX8 ARG1 CDC37 NLRC5 OTOP1 PARP14 PTPN2
